Organism: Macaca mulatta
Source: Gene Ontology annotations
Aspect: biological process
Evidence codes: IBA biological aspect of ancestor; IEA electronic annotation

Genes annotated directly (5):
- OPHN1 (oligophrenin 1): involved in, IEA
- TBCD (tubulin folding cofactor D): involved in, IEA
- TAOK2 (TAO kinase 2): involved in, IEA
- RB1 (RB transcriptional corepressor 1): involved in, IBA
- UNK (unk zinc finger): involved in, IBA; IEA

Further genes annotated to more specific terms (233):
A0A5F8A3D7 ABITRAM ACTB ACTBL2 ACTE1 ACTG1 ACTL8 ADAM17 AFG3L2 ANK1 APLP2 APP ARHGAP35 ARHGEF25 ARK2C B4GALT5 B4GALT6 BDNF BLOC1S6 BOC BRSK1 BRSK2 BSG BTBD3 C11H12orf57
C9orf72 CDC42 CDHR1 CDK5 CDK5R1 CDK5R2 CELSR2 CELSR3 CFAP418 CHL1 CHN1 CHRNA7 CLRN2 CNTN1 CNTN2 CNTN5 CNTNAP1 COBL CSF1R CTNND2 CXCL12 CYFIP1 CYFIP2 DAG1 DCC
DCHS2 DLG4 DOCK10 DOCK7 DRAXIN DSCAM DSCAML1 ECE1 EDN1 EDN2 EDN3 EDNRA EFNA1 EFNA2 EFNA3 EFNA5 EFNB1 EFNB2 EFNB3 EMB ENAH EPHA10 EPHA3 EPHA4 EPHA5
EPHA6 EPHA7 EPHA8 EPHB1 EPHB2 EPHB3 EPHB6 EVL FAT4 FLRT3 FOXB1 FZD3 GAP43 IGSF9 ISL1 ISL2 KALRN KIF5C KIFBP L1CAM LAMA2 LAMA3 LAMB1 LAMB2 LAMB3
LAMB4 LAMC1 LAMC2 LAMC3 LGI1 LHX1 LMO4 LOC700393 LOC705671 LOC708538 LRP4 MAP1A MAP1B MAP1S MAP2 MAP6 MAPK8IP2 MEGF9 MYCBP2 MYO3B MYPN NCAM1 NEFH NELL2 NEO1
NEXN NFASC NFIB NOTCH1 NPR2 NPTN NPTX1 NRCAM NRP1 NRP2 NTN1 NTN3 NTN4 NTN5 NTNG2 NTRK1 OTX2 PAFAH1B1 PALLD PHACTR1 PITPNA PLPPR4 PLS1 PLXNA3 PLXNA4
PRICKLE1 PRKG1 PTK7 PTN PTPRH PTPRJ PTPRM PTPRO RAB3A RAC1 RAC3 RIC1 ROBO1 ROBO2 ROBO3 ROBO4 RYK SCN11A SDC2 SEMA3A SEMA3B SEMA3C SEMA3D SEMA3E SEMA3F
SEMA3G SEMA4A SEMA4B SEMA4C SEMA4D SEMA4F SEMA4G SEMA5A SEMA5B SEMA6A SEMA6B SEMA6C SEMA6D SEMA7A SHANK1 SHANK3 SLIT1 SLIT2 SLIT3 SLITRK2 SLITRK3 SLITRK4 SLITRK5 SLITRK6 SMN1
SMO SOD1 SPAST SPG11 SSNA1 STK11 SZT2 TENM1 TENM2 TENM3 TENM4 TMEM106B TPRN TRIM46 TRIO TUBB3 ULK1 ULK2 UNC5A UNC5B UNC5C UNC5D USP33 USP9X VANGL2
VASP VEGFA WASL WHRN WNT5A WNT7A ZDHHC17 ZNF365

GO term: cell morphogenesis involved in neuron differentiation
The process in which the structures of a neuron are generated and organized. This process occurs while the initially relatively unspecialized cell is acquiring the specialized features of a neuron.
Identifier: GO:0048667
Synonyms: neuron morphogenesis involved in differentiation
Parent terms: is a cell morphogenesis; part of neuron development
Child terms with annotated genes: auditory receptor cell morphogenesis (6); axonogenesis (205); photoreceptor cell morphogenesis (2); dendrite morphogenesis (24); vestibular receptor cell morphogenesis (1)
